neutrophil extravasation
Sus scrofa, Gene Ontology annotations

The migration of a neutrophil from the blood vessels into the surrounding tissue.

Identifier: GO:0072672
Parent terms: is a cellular extravasation; is a neutrophil migration
Aspect: biological process
Evidence codes: IBA biological aspect of ancestor; IEA electronic annotation

Genes annotated directly (3):
- JAML (junction adhesion molecule like): involved in, IBA; IEA
- PECAM1 (platelet and endothelial cell adhesion molecule 1): involved in, IEA
- PRTN3 (proteinase 3): involved in, IBA; IEA
